Curated Gene Ontology annotations of one organism
Evidence codes: ISS sequence or structural similarity

cytoplasm (cellular component, GO:0005737)
- gyrB (DNA gyrase subunit B): located in, ISS

Organism: Acinetobacter junii
